# spastic ataxia 4

Organism: Xenopus tropicalis
Source: Alliance of Genome Resources disease annotations
Evidence codes: IEA electronic annotation

A spastic ataxia that is characterized by cerebellar ataxia, spasticity, dysarthria and optic atrophy, has material basis in homozygous mutation in the MTPAP gene on chromosome 10p11.

Associated genes (1):
- mtpap (mitochondrial poly(A) polymerase): implicated via orthology, IEA based on MTPAP (Hsa)

Identifier: DOID:0050943
Synonyms: MTPAP-RELATED CONDITION; spastic ataxia 4, autosomal recessive; SPAX4
Parent terms: is a autosomal recessive disease; is a spastic ataxia
